Transcription factor: DPF1 (double PHD fingers 1)
Species: Homo sapiens
Database: ChEA3 tissue library, muscle
Content: genes co-expressed with the factor in samples of this tissue

Co-expressed genes (300):
CENPM, KIF18B, GTSE1, PRR11, GINS4, GINS2, RAD51, TEDC2, SKA1, TRIP13, MCM10, CLSPN, TCOF1, CDCA8, GINS1, RRM2, PLK1, TK1, ATAD3B, UBE2S, PIMREG, FOXM1, PKMYT1, TACC3, TPX2,
MCM5, ORC1, CDC20, SKA3, RNASEH2A, CENPO, BIRC5, POC1A, CKAP2L, KIF4A, NCAPH, KIFC1, CENPK, LMNB2, HJURP, DTYMK, FSD1, CDCA5, PLK4, CLN6, JPT2, ESPL1, NCAPG, AURKB, PSRC1,
KIF2C, MELK, SHCBP1, EME1, SPAG5, TYMS, NDC80, DBF4, ZWINT, CENPI, RUMY1, HASPIN, DEPDC1B, RUMY2, CCNB1, TONSL, C21orf58, RAD54L, RFWD3, ARHGEF39, DNMT1, UBE2C, KIF23, CEP72, SGO2,
MCM4, MYBL2, POLA2, BRIP1, HELLS, INCENP, RUMY4, DHX33, LMNB1, CHEK1, CDC6, BUB1B, FEN1, CDCA3, RRP1, PPM1G, CENPA, CIP2A, STIL, POLQ, ASF1B, BRCA1, POLD1, BLM, TROAP,
ERCC6L, TTF2, KIF11, MCM7, NUF2, TUBA1B, CHAF1A, NCAPG2, FANCA, UHRF1, PAICS, NUP85, TIMELESS, CDC45, PASK, CDC25C, MTFR2, ZNF887P, NUP188, RECQL4, MCM2, NEIL3, TICRR, E2F1, KPNB1,
CENPL, H2AX, PPP1CA, PAFAH1B3, TUBB4B, CDCA4, HNRNPAB, CEP55, KIF15, SMARCA4, DYNC2I2, E2F2, RFC2, SNRPB, CCT7, AURKA, ARHGAP11A, TTK, KIF14, WDR76, PTBP1, POLE2, PRC1, CCNB2, FBXO5,
EXOSC2, NPM3, MIS18A, CCNA2, PCLAF, SLC25A10, KIF18A, CENPU, SPC24, SAE1, NCAPD2, SF3B2, MCM6, GRWD1, PIF1, MTBP, EZH2, PTMA, CDCA2, CENPE, PBK, DSN1, LRWD1, RACGAP1, PFAS,
TSEN54, NEK2, CMTM7, NUSAP1, PSMG3, DTL, ZWILCH, DEPDC1, ATAD3A, RAB39A, NCAPD3, TUBA1C, CENPH, APOBEC3B, CCNF, CSTF2, RRP7A, CDK1, CAD, DLGAP5, BUB3, CDT1, CNOT9, CCNE2, PRELID1,
TCF19, XPO5, DNAJC9, MZT2A, COMMD4, C18orf54, ESCO2, HMMR, SLC12A9, CTPS1, RFC3, FANCD2, TDP1, SPATA33, LIG1, HARS1, RP11-564D11.3, TEDC1, FANCG, SAPCD2, SLBP, RAC3, CCT3, SACK1D, AP1M1,
TUBB, ACRV1, RUMY3, XRCC6, SGO1, AP1B1, MKI67, GART, GPRIN1, EFTUD2, TUBG1, CNIH2, MAD2L1, DDX39A, CDCA7, KIF20B, CENPW, ISG20L2, NETO2, EIF5A, C1orf159, RRP1B, FSCN1, SNRPA, NDC1,
PSMC3IP, CEP78, CHEK2, AC243687.1, NT5DC4, DFFA, CSAG3, WDHD1, POLE, FBL, DDX56, RAD51AP1, ACOT7, HAUS8, MED22, DDX12P, DNA2, DSCC1, PRPF4, BUB1, RP11-424C20.2, PPIA, RPL7L1, ECT2, CSE1L,
RUVBL1, NOLC1, CHTF18, ODF2, ZMYND19, GNG13, DCLRE1B, CASP2, MRTO4, REEP4, IQGAP3, CEP135, CIT, TRAIP, LSM7, SF3B3, AP2S1, POLR1G, ANLN, PDCD11, ACTB, SMC4, NUP155, CCDC137, U2AF2
